Transcription factor: PAX8 (paired box 8)
Species: Homo sapiens
Database: ChEA3, GTEx co-expression library
Content: the 300 genes whose expression follows the factor's most closely across GTEx samples

Co-expressed genes (300):
TG, INPP5J, TSHR, SLC26A4, IYD, SLC5A8, LCN12, RGL3, SLC26A7, FOXE1, CRYGN, COL23A1, PRTG, EPOR, NKX2-1, LINC01571, LIPG, ZNF804B, NKX2-1-AS1, PBX4, HIRA, RMST, SLC25A29, KLHL14, GRK1,
MIR3907, GOLGA8M, PDE8B, HHEX, LINC01508, WDR72, ENTREP1, PLEKHH1, PKHD1L1, C16orf89, TPO, HOOK3, LNCNEF, KCNJ16, ZBED2, LINC02036, ZNF486, SALL4, SLC12A8, PLVAP, PLA2G6, MROH1, DNAAF4, ZNF114, SFTA3,
MSANTD2, LINC00896, SNX1, PLA2R1, TPMT, RAB11B, IFT140, NPNT, VEGFA, SLC4A5, MPPED2, SUCNR1, DIO1, AFAP1L2, CPQ, LINC01444, DUOX2, LRP2, CLN5, BMP8A, LPCAT2, PRKX, GAL3ST3, MHENCR, IVD,
TMED4, SHISA2, TCERG1L, AKT2, KCNC3, CTSB, SDC2, RECQL5, ATP13A4, RCBTB1, RHPN1, MBD6, KATNIP, SLC4A11, PLEKHG4B, PPP1R13B, DEFB131A, SNX22, GGT2P, IFT25, GOLGA8B, KATNAL2, TMEM147-AS1, MTCH1, RASSF4,
TFF3, SALL1, TMEM50B, FLT4, YY1, LINC01886, CRABP1, ID4, DIO2, PCED1A, PARM1, GOLGA8Q, MUC15, TCERG1L-AS1, TXNL1, OR11L1, GFRA2, GLCCI1, LRRC75B, SEMA3D, GGT3P, WDR86, SCUBE3, AFF1, SLC16A11,
LINC00336, POLI, ST3GAL1, AGRN, PEF1, HSP90B1, APLP2, APTR, TLE6, RAP1GAP, TMEM267, HEMK1, BCAM, PLPP3, TMEM243, FGFRL1, PPIL2, CALR, SPRING1, SNX5, TRIB1, ZMAT1, DAPK2, MBIP, LUC7L2,
CYTH2, PAPOLG, GOLGA8A, TDRP, PABPC1L, RBM19, ARHGAP8, SPG7, FREM2, DRC11, ZNF737, PDIA3, MGAT4C, WDR6, TBL1XR1, FNDC1, FSCN2, COL4A3, PAN2, SLC17A5, TBL1Y, SMAD9, TRMT9B, PATZ1, IL15,
PAX8-AS1, DGKI, MNMIP1, SORD, CSGALNACT1, WFDC8, MMP15, FRAS1, MT1F, ZNF90, USP49, ITSN2, UST, ISM1, AMELY, LINC01586, RAG2, LRP8, MTERF4, KNSTRN, CPAP, NEK8, DMRT3, ZNF76, ATP8A1,
LUC7L, LRP5L, GLIS3, RIOX2, NEAT1, KRT7-AS, IPCEF1, CDC50B, LY6S-AS1, LIPI, DDX56, CROT, CCDC57, LINC01806, TMEM234, ITPR3, RTN4RL2, FRMPD3, CREB3L2, EFCAB13, ABHD11, TMT1A, ADGRG1, FAM167A, OSBPL3,
PPP6R3, UBA1, LINC01789, TSTD1, FAAH, MARVELD2, HOOK2, OR2A1, MRPS25, EPM2AIP1, FBN3, RING1, ZNF606, ZMIZ2, AHI1-DT, ENOSF1, SLCO2A1, PRPF40B, UBXN11, ZNF551, RAB36, PGF, OBSL1, ZFP62, C16orf46,
ACAD8, GMEB2, WDR59, ATN1, MESD, DDX17, PIGQ, BEND7, RNF170, PI4KB, CABIN1, DUOXA1, HSD17B4, PGAP3, WWTR1-AS1, DYNC2I2, DDX31, S100A13, KRT7, PTPN9, PRPSAP1, CDK10, ZNF135, KDR, GOLGA8R,
ACSF2, PHF20L1, PKNOX1, ASAH1, NFRKB, MIR135A2, PCSK2, SCARF1, ZNF512B, MAT2A, KDM1B, EBF4, ZNF676, ZNF862, RBM39, MZF1, USP40, FHDC1, ZFAND2B, ST3GAL5, ZNF154, PLXNB1, OGFOD3, SPINT1-AS1, ITFG2
